Organism: Mus musculus
Source: PanglaoDB

Other markers (4):
Ccr7 Cd3d Cd4 Sell

Cell type: T cells naive
